Organism: Homo sapiens
Source: ChEA3 tissue library, cervix
Content: genes co-expressed with the factor in samples of this tissue

Co-expressed genes (300):
ZNF112, ZNF45, EIF2AK4, MTREX, TMEM237, PACRGL, PRPSAP2, KLHL27, USP46, ZNF189, ZNF436, ZNF180, GCC1, ERCC5, DNAJC13, SMARCAD1, ZNF184, GOPC, BBS7, VPS37A, ZNF84, RHOBTB3, ADGRA3, SPATA7, NAP1L1,
SCRN3, SGCE, ALS2, MLLT10P1, TMEM117, TRIP12, ZNF416, TSTD2, SLC30A9, ZBTB14, ALKBH3, ZNF510, SEC23IP, PDCD2, ZKSCAN4, ZNF16, LRBA, SLC26A10P, ZYG11B, COX11, TP53RK, ZFAND5, GPAM, SNX19, CAVIN4,
NAPEPLD, FAM8A1, GRSF1, C1orf216, SMARCE1, CNTLN, CASK, GOSR2, HOMER1, AUNIP, EEF1A1P4, MMUT, TXNRD3, COG6, PRRC1, PCM1, ASCC3, VIRMA, ZFYVE1, HECTD1, CSRNP2, RBBP4, RABEP1, ANO6, ZDHHC2,
STAG1, PAFAH1B1, ATG2B, ZSCAN21, KLHL12, LMBR1, MATR3, MAPK14, COPB2, MAP3K7, GLRB, NEXN, C5orf24, COL5A2, AADAT, PDGFRL, KIAA0232, ZNF480, UBE3C, REST, ZNF501, ZKSCAN5, ZNF252P, SMARCA5, GCFC2,
ZNF30, ANKRA2, TCF12, TRIM5, LRIG3, C6orf120, DDX24, ODAD2, GPR161, PRKD1, USO1, CALU, TCAF1, SOS1, SNCA, NARS2, ZNF106, TRAPPC8, GDF11, CNOT7, ACTRT3, SOS2, SPTLC2, VIPAS39, LCA5,
DHX40, GMPR, CTC-455F18.3, SMARCA1, ZMYND11, RBM12, ZNF607, MPDZ, CAND1, CCSER2, POLR2M, ANKRD50, SLF2, PGM3, ACOT1, ANKRD17, CSDE1, IDH1, CAPRIN1, TAF5, XRCC5, OSBPL1A, EML1, CDC37L1, WASHC5,
MINDY3, GSTA4, PDE5A, FBXO3, CUL4B, ZNF81, SNX14, SEC23A, ZNF224, C10orf88, KLHDC2, NFYA, AK3, STRADB, PGM2L1, LAMB1, C4orf46, PNMA6A, TRIM23, HDAC2, AKAP11, AKAP3, MIB1, PTPN13, TXNDC15,
PHOSPHO2, ZNF202, UBTD2, AVEN, RABGAP1, TMEM263, ORC5, RAB3GAP2, THUMPD1, PLAA, KLHL23, AGGF1, CEP120, ZNF286A, NUAK1, ZNF214, PCMTD2, SEPTIN11, MLH3, PPFIBP1, ACO1, BBS10, FIP1L1, NFXL1, PSIP1,
CLTC, UCHL1, AFF4, ZNF398, IMPACT, FOCAD, ANKIB1, TGFB2, FAM114A1, TRIM9, PCDHB10, EFR3A, IPO8, DIMT1, DCTN4, SLC30A10, PBRM1, PCYOX1, GTF3C3, TBCK, MFN1, PPM1A, NUDT11, DCP1B, SMG8,
ADH5, DOCK11, GUF1, CTPS2, MIMS2, RAB23, DZIP1, PYGO1, MID1, SP3, PANX1, MINPP1, STMN1, CYP39A1, SLC38A4, DPYSL4, MAP2, RALGAPB, BAG2, IPO11, ARL5A, CCDC50, POLR2B, CALD1, KCTD3,
ETAA1, WDR3, BLTP1, PURG, SRRD, TENM3, HNRNPLL, FIG4, CUL3, PCDHB7, JAM3, ATG16L1, CFH, SAMTOR, ZBTB41, CNN3, PTPN11, MTMR10, KTN1, FAF2, POFUT3, CHD8, GJA1, RECQL, ACTR8,
PRDM4, RNF212B, MTMR7, WDR75, EPC2, NR0B1, AUH, GTF2IP4, ZNF711, SEC24D, ZBTB38, ZNF324B, YTHDF2, METTL21C, ASTE1, MAGED4B, INPP5F, ENAH, KIF16B, RNF139, NEK3, MSH3, CAMSAP2, LRRC66, GOLGA5

Transcription factor: ZNF227 (zinc finger protein 227)
